# commissural neuron axon guidance (GO:0071679)

Organism: Rattus norvegicus
Source: miEAA, GO Annotations indirect mature

microRNAs (4):
- rno-miR-150-5p
- rno-miR-203a-3p
- rno-miR-29a-3p
- rno-miR-29b-3p
